Organism: Mus musculus
Source: miEAA, GO Annotations indirect mature

microRNAs (25):
mmu-miR-1187, mmu-miR-1198-5p, mmu-miR-124-3p, mmu-miR-125b-5p, mmu-miR-139-5p, mmu-miR-149-5p, mmu-miR-15a-5p, mmu-miR-17-5p, mmu-miR-181a-5p, mmu-miR-19b-3p, mmu-miR-24-3p, mmu-miR-26a-5p, mmu-miR-3082-5p, mmu-miR-362-5p, mmu-miR-466a-5p, mmu-miR-466d-5p, mmu-miR-466e-5p, mmu-miR-466i-5p, mmu-miR-466k, mmu-miR-466l-5p, mmu-miR-466p-5p, mmu-miR-511-3p, mmu-miR-5135, mmu-miR-758-3p, mmu-miR-7b-5p

microRNA set: GDP phosphatase activity (GO:0004382)
